Structure: ABprpaaaaa
Species: Caenorhabditis elegans
Database: Alliance of Genome Resources curated wild-type expression
Description: embryonic cell
Identifier: WBbt:0006027
Parent terms: is a embryonic cell

Genes expressed here (3):
- elt-6 (Transcription factor elt-6): (Nematoda Life Stage, in situ reporter) PMID:11532911
- egl-18 (Putative transcription factor egl-18): (Nematoda Life Stage, in situ reporter) PMID:11532911
- ten-1 (EGF-like domain-containing protein;Teneurin-1;Tox-GHH domain-containing protein): (Nematoda Life Stage, in situ reporter) PMID:15936327
